Organism: Caenorhabditis elegans
Source: Gene Ontology annotations
Aspect: biological process
Evidence codes: IMP mutant phenotype

Genes annotated directly (1):
- let-756 (Protein let-756): involved in, IMP PMID:16495308

Further genes annotated to more specific terms (17):
- clec-38 (C-type lectin domain-containing protein 38)
- dyf-5 (Serine/threonine-protein kinase dyf-5)
- efa-6 (Exchange factor for Arf-6)
- fsn-1 (F-box/SPRY domain-containing protein 1)
- glo-4 (X-linked retinitis pigmentosa GTPase regulator homolog)
- goa-1 (Guanine nucleotide-binding protein G(o) subunit alpha)
- jnk-1 (Stress-activated protein kinase jnk-1)
- ndk-1 (Nucleoside diphosphate kinase)
- osm-3 (Osmotic avoidance abnormal protein 3)
- png-1 (Peptide-N(4)-(N-acetyl-beta-glucosaminyl)asparagine amidase)
- ppm-2 (putative protein phosphatase 2C T23F11.1)
- pxn-2 (Peroxidasin homolog pxn-2)
- rpm-1 (E3 ubiquitin-protein ligase rpm-1)
- slt-1 (Slit homolog 1 protein)
- unc-119 (Protein unc-119)
- unc-40 (Netrin receptor unc-40)
- vhp-1 (Tyrosine-protein phosphatase vhp-1;protein-tyrosine-phosphatase)

GO term: negative regulation of cell projection organization
Any process that stops, prevents, or reduces the frequency, rate or extent of a process involved in the formation, arrangement of constituent parts, or disassembly of cell projections.
Identifier: GO:0031345
Synonyms: down regulation of cell projection organization; down-regulation of cell projection organization; downregulation of cell projection organization; negative regulation of cell projection organisation
Parent terms: is a regulation of cell projection organization; is a negative regulation of cellular component organization
Regulates: negatively regulates cell projection organization
Child terms with annotated genes: negative regulation of neuron projection development (15); negative regulation of plasma membrane bounded cell projection assembly (2)
